Transcription factor: HIVEP1 (HIVEP zinc finger 1)
Species: Homo sapiens
Database: ChEA3 tissue library, brain
Content: genes co-expressed with the factor in samples of this tissue

Co-expressed genes (300):
RPS20P23, OR10J2P, BECN2, LEUTX, RP11-108F13.2, MTND1P2, RP11-91P24.3, LHFPL7, AC090958.5, RP11-816B4.1, RP11-302F12.1, HOXC13, OTOP1, CH17-248H7.3, CH17-164J11.1, ZNF692, RHEBP3, SLC26A3, AMD1P3, HNRNPA1P27, LINC00266-2P, BNIP3P39, PLXNC1, PP2D1, ENPP7P1,
SPEN, PLK4, ZNF839P1, VSIG10, RP11-459D20.1, PRKCD, C4orf17, KIAA1328, BLOC1S6, EIF1P6, TMEM212, NAV3, SULT1B1, DMD, SIGLEC9, MIPOL1, FRK, HERC1, ADAMTSL3, FAM241A, NF1, PVRIG, TBC1D8B, ALMS1, RP11-124L9.2,
USP32, RPAP2, NFAT5, PPIP5K2, EVI5, MBD5, ARL9, ATP9B, TTN, ST3GAL6, TRMT13, WDPCP, BLTP1, VPS13A, ZNF814, RP5-1041C10.3, ZNF483, ERC2, GRM7, ASTN2, KYNU, ZNF587, FMN1, KPNA5, KIF13A,
ANKRD36BP2, TMEM45A, PCLO, SDCCAG8, NEDD4, SLC8A3, UGGT2, LRP1B, KALRN, CTSC, CDKL5, ZNF37BP, FAM228B, FSIP2, VTI1A, PSAPL1, ADGRB3, PPFIA2, TRAPPC11, PTPN4, SMG1, EDN1, INTU, NBEA, ZC3H11D,
KCNV1, TMEM182, SMG1P1, BMS1P2, AP000769.1, TIGD1, NOPCHAP1, XKR4, CEP350, RGPD6, WDFY3, FAM184A, CTD-2525I3.8, MCF2L2, TANC2, ANKRD36, TULP4, FUT9, XAF1, ANKRD36C, CRISPLD1, DIXDC1, BDP1, RP11-47I22.4, TAOK1,
LRRC7, HOMER1, CCDC125, KIF14, ADAM32, AL023806.1, GAPDHP32, BTBD8, CPLANE1, KLRD1, SFT2D2, GRIN2B, UNC80, AKT3, FLRT2, ZNF532, BOD1L1, CNNM4, ZNF638, NRXN1, OR4D6, CSMD1, CFAP54, MYCBP2, CCDC144A,
ZNF471, OTOGL, MRPS16P1, GXYLT1P3, MAB21L3, RANBP2, HECW1, RP11-259P15.4, VPS13C, KLHL24, MEIOB, SMG1P3, CSMD3, RAPGEF2, C14orf180, ODF2L, SATB2, SHISA9, CSPG4P12, DNAJC10, ATRNL1, HOOK3, SLC16A7, NTRK3, CFLAR,
HYDIN2, SHPRH, EPHA6, ASXL2, KCNH5, CHD6, AC006042.8, CFAP69, BIRC6, ATM, TRPM7, DPY19L2P2, FBXO15, RP6-60B16.1, DST, SZT2, RAD54B, NLGN4Y, MAGI2, REL, REXO1L1P, KANSL1, MACF1, RP11-536C10.3, RP11-307A17.2,
SLC38A6, USP34, SBF2, FMO5, RASEF, RP11-342M3.2, BRAF, KCTD10P1, SYNE1, PCM1, WTIP, ROCK2, KCNMB3, ANK2, RP11-631M6.3, PELI2, ANK3, CYSLTR1, DNAH6, CSRNP3, RP11-436M15.1, SLMAP, RSU1P1, TNRC6B, LNPK,
NXNL2, TRAPPC3L, CATSPERE, PLEKHA5, CCSER1, MDN1, R3HDM1, C4orf50, HECW2, MAP2, MYSM1, IL17REL, MBTPS1, SOD2, EEIG2, AC109486.1, ZSCAN30, CEP290, MORC4, PLCB1, RP3-520B18.1, MLIP, CYP3A5, GCC2, SEPTIN14P4,
SACS, KCTD16, TPH2, SCAI, GRK3, ZNF460, KCNE4, ARHGEF12, DOCK4, PHC3, RGPD8, SF3B3, PHLPP2, KIAA1549, CCDC186, OR10AB1P, DMXL2, CNTNAP3B, RYR2, GPR137C, DPY19L2, GADL1, GRIK2, PNISR, USP33,
MYO5A, SLC4A10, CCDC30, GRIA2, HACE1, ACOT11, DOP1A, B4GALNT2, UBR4, RALGAPA1P1, MPV17L, COL24A1, ABCA5, KMT2E, FAT3, SAMD12, CTD-2146O16.1, SPATA6L, ZNF804B, SPTLC3, FANCB, TOPORS, DLGAP2, STXBP5, TCAF2
